Organism: Rattus norvegicus
Source: Rat Genome Database Pathway Ontology annotations
Evidence codes: IEA electronic annotation; ISO sequence orthology

Genes annotated directly (1):
- Alox15 (arachidonate 15-lipoxygenase): ISO PMID:17940120

Genes annotated directly: IEA from KEGG (66):
- RT1-S3 (RT1 class Ib, locus S3)
- RT1-M1-4 (RT1 class I, locus M1, gene 4)
- Ptprn (protein tyrosine phosphatase, receptor type, N)
- RT1-M6-1 (RT1 class I, locus M6, gene 1)
- RT1-CE15 (RT1 class I, locus CE15)
- Il1a (interleukin 1 alpha)
- RT1-Ha (RT1 class II, locus Ha)
- Cpe (carboxypeptidase E)
- RT1-CE3 (RT1 class I, locus CE3)
- RT1-CE12 (RT1 class I, locus CE12)
- Gad1 (glutamate decarboxylase 1)
- RT1-Bb (RT1 class II, locus Bb)
- Cd28 (Cd28 molecule)
- RT1-CE10 (RT1 class I, locus CE10)
- RT1-Cl (RT1 class Ib, locus Cl)
- Prf1 (perforin 1)
- Ins2 (insulin 2)
- RT1-CE16 (RT1 class I, locus CE16)
- RT1-T24-4 (RT1 class I, locus T24, gene 4)
- RT1-M1-2 (RT1 class I, locus M1, gene 2)
- Ptprn2 (protein tyrosine phosphatase, receptor type N2)
- RT1-A1 (RT1 class Ia, locus A1)
- RT1-DOa (RT1 class II, locus DOa)
- RT1-O1 (RT1 class Ib, locus O1)
- RT1-Ba (RT1 class II, locus Ba)
- Il12a (interleukin 12A)
- RT1-CE2 (RT1 class I, locus CE2)
- RT1-M6-2 (RT1 class I, locus M6, gene 2)
- RT1-A3 (RT1 class I, locus A3)
- RT1-M10-ps1 (RT1 class I, locus M10, pseudogene 1)
- Gzmb (granzyme B)
- Lta (lymphotoxin alpha)
- RT1-M3-1 (RT1 class Ib, locus M3, gene 1)
- Il1b (interleukin 1 beta)
- RT1-CE13 (RT1 class I, locus CE13)
- RT1-T18 (RT1 class Ib, locus T18)
- RT1-N3 (RT1 class Ib, locus N3)
- Il2 (interleukin 2)
- RT1-CE14 (RT1 class I, locus CE14)
- Faslg (Fas ligand)
- RT1-CE4 (RT1 class I, locus CE4)
- RT1-N2 (RT1 class Ib, locus N2)
- RT1-CE7 (RT1 class I, locus CE7)
- RT1-Db1 (RT1 class II, locus Db1)
- RT1-N1 (RT1 class Ib, locus N1)
- Cd86 (CD86 molecule)
- Hspd1 (heat shock protein family D (Hsp60) member 1)
- RT1-T24-1 (RT1 class I, locus T24, gene 1)
- Gad2 (glutamate decarboxylase 2)
- RT1-CE5 (RT1 class I, locus CE5)
- RT1-DMa (RT1 class II, locus DMa)
- Ins1 (insulin 1)
- Il12b (interleukin 12B)
- Cd80 (Cd80 molecule)
- Ica1 (islet cell autoantigen 1)
- Tnf (tumor necrosis factor)
- RT1-A2 (RT1 class Ia, locus A2)
- RT1-M4 (RT1 class Ib, locus M4)
- RT1-M2 (RT1 class Ib, locus M2)
- Ifng (interferon gamma)
- RT1-CE1 (RT1 class I, locus1)
- RT1-DMb (RT1 class II, locus DMb)
- RT1-DOb (RT1 class II, locus DOb)
- Fas (Fas cell surface death receptor)
- RT1-CE11 (RT1 class I, locus CE11)
- RT1-Da (RT1 class II, locus Da)

Pathway: type 1 diabetes mellitus pathway
Diabetes mellitus is characterized by abnormally high levels of glucose in the blood. Hereditary and environmental factors are likely contributors but the exact mechanisms are not well understood. The type 1 diabetes mellitus pathway involves alterations in immune response pathways resulting in destruction of the insulin-producing beta cells.
Identifier: PW:0000239
Synonyms: IDDM pathway; insulin-dependent diabetes mellitus pathway
Parent terms: is a diabetes mellitus pathway; is a immune system disease pathway
